# 3'-phosphoadenosine 5'-phosphosulfate transport

Organism: Macaca mulatta
Source: Gene Ontology annotations
Aspect: biological process
Evidence codes: IBA biological aspect of ancestor; IEA electronic annotation

The directed movement of 3'-phosphoadenosine 5'-phosphosulfate, a naturally occurring mixed anhydride synthesized from adenosine 5'-phosphosulfate, into, out of or within a cell, or between cells, by means of some agent such as a transporter or pore.

Genes annotated directly (2):
- SLC35B2 (solute carrier family 35 member B2): involved in, IBA; IEA
- SLC35B3 (solute carrier family 35 member B3): involved in, IBA

Identifier: GO:0046963
Synonyms: 3'-phosphoadenosine 5'-phosphosulphate transport; adenosine 3'-phosphate 5'-phosphosulfate transport; PAPS transport
Parent terms: is a purine ribonucleotide transport; is a adenine nucleotide transport; is a sulfur compound transport
Child terms with annotated genes: 3'-phospho-5'-adenylyl sulfate transmembrane transport (2)
